Organism: Xenopus laevis
Source: Alliance of Genome Resources disease annotations
Evidence codes: IEA electronic annotation

Associated genes (323):
- muc5ac.S: marker via orthology, IEA based on MUC5AC (Hsa)
- ccr2.L: implicated via orthology, IEA based on CCR2 (Hsa)
- dpp10.L: implicated via orthology, IEA based on DPP10 (Hsa)
- prnp.S: implicated via orthology, IEA based on PRNP (Hsa)
- gata3.L: marker via orthology, IEA based on GATA3 (Hsa)
- c3ar1.L: implicated via orthology, IEA based on C3AR1 (Hsa)
- il1b.L: implicated via orthology, IEA based on IL1B (Hsa)
- gstp1.L: implicated via orthology, IEA based on GSTP1 (Hsa)
- dennd1b.L: implicated via orthology, IEA based on DENND1B (Hsa)
- acsl3.S: implicated via orthology, IEA based on ACSL3 (Hsa)
- lta.L: implicated via orthology, IEA based on LTA (Hsa)
- casp1.S: marker via orthology, IEA based on CASP1 (Hsa)
- ada.S: implicated via orthology, IEA based on ADA (Hsa)
- egr1.L: implicated via orthology, IEA based on EGR1 (Hsa)
- crp.4.L: marker via orthology, IEA based on CRP (Hsa)
- hmox1.S (heme oxygenase 1 S homeolog): marker via orthology, IEA based on HMOX1 (Hsa)
- cd86.S: implicated via orthology, IEA based on CD86 (Hsa)
- elp1.S: implicated via orthology, IEA based on ELP1 (Hsa)
- hdac2.L: marker via orthology, IEA based on HDAC2 (Hsa)
- gc.S: implicated via orthology, IEA based on GC (Hsa) | marker via orthology, IEA based on GC (Hsa)
- csf3.S (colony stimulating factor 3 S homeolog): implicated via orthology, IEA based on CSF3 (Hsa)
- nos2.S: implicated via orthology, IEA based on NOS2 (Hsa)
- hdc.L: implicated via orthology, IEA based on HDC (Hsa)
- casp1.L: marker via orthology, IEA based on CASP1 (Hsa)
- ccl20.L: marker via orthology, IEA based on CCL20 (Hsa)
- nod1.S: implicated via orthology, IEA based on NOD1 (Hsa)
- alox5ap.S: implicated via orthology, IEA based on ALOX5AP (Hsa)
- fyn.S: implicated via orthology, IEA based on FYN (Hsa)
- col6a5.S: implicated via orthology, IEA based on COL6A5 (Hsa)
- f2.L: marker via orthology, IEA based on F2 (Hsa)
- mbl2.L: implicated via orthology, IEA based on MBL2 (Hsa)
- cyp24a1.L: marker via orthology, IEA based on CYP24A1 (Hsa)
- il13ra2.S: marker via orthology, IEA based on IL13RA2 (Hsa)
- sftpa1.L: marker via orthology, IEA based on SFTPA1 (Hsa)
- mmp9.2.L: marker via orthology, IEA based on MMP9 (Hsa)
- alox5.S: implicated via orthology, IEA based on ALOX5 (Hsa)
- chrna2.L: implicated via orthology, IEA based on CHRNA2 (Hsa)
- vdr.S: implicated via orthology, IEA based on VDR (Hsa)
- egfr.S: marker via orthology, IEA based on EGFR (Hsa)
- adora2a.L: implicated via orthology, IEA based on ADORA2A (Hsa)
- itgb3.L: implicated via orthology, IEA based on ITGB3 (Hsa)
- havcr1.L: marker via orthology, IEA based on HAVCR1 (Hsa)
- ace.L: implicated via orthology, IEA based on ACE (Hsa)
- ccl20.S: marker via orthology, IEA based on CCL20 (Hsa)
- ngf.S: implicated via orthology, IEA based on NGF (Hsa) | marker via orthology, IEA based on NGF (Hsa)
- cxcl14.L: implicated via orthology, IEA based on CXCL14 (Hsa)
- abop.L: implicated via orthology, IEA based on ABO (Hsa)
- crp.L: marker via orthology, IEA based on CRP (Hsa)
- tbxa2r.S: implicated via orthology, IEA based on TBXA2R (Hsa)
- hdc.S: implicated via orthology, IEA based on HDC (Hsa)
- crhr1.2.L: implicated via orthology, IEA based on CRHR1 (Hsa)
- tlr1.L: implicated via orthology, IEA based on TLR1 (Hsa)
- il16.L: implicated via orthology, IEA based on IL16 (Hsa) | marker via orthology, IEA based on IL16 (Hsa)
- uts2.S: marker via orthology, IEA based on UTS2 (Hsa)
- f2rl1.L: implicated via orthology, IEA based on F2RL1 (Hsa)
- bdkrb2.S (bradykinin receptor B2 S homeolog): implicated via orthology, IEA based on BDKRB2 (Hsa)
- adcy9.L: implicated via orthology, IEA based on ADCY9 (Hsa)
- adam13.L: marker via orthology, IEA based on ADAM33 (Hsa) | implicated via orthology, IEA based on ADAM33 (Hsa)
- frmd6.S (FERM domain containing 6 S homeolog): implicated via orthology, IEA based on FRMD6 (Hsa)
- cat.2.S: implicated via orthology, IEA based on CAT (Hsa) | marker via orthology, IEA based on CAT (Hsa)
- nos2.L: implicated via orthology, IEA based on NOS2 (Hsa)
- adora1.S: implicated via orthology, IEA based on ADORA1 (Hsa)
- cttn.S: implicated via orthology, IEA based on CTTN (Hsa)
- adra1b.S: implicated via orthology, IEA based on ADRA1B (Hsa)
- hpgds.S: marker via orthology, IEA based on HPGDS (Hsa)
- arg1.L: implicated via orthology, IEA based on ARG1 (Hsa)
- prnp.L: implicated via orthology, IEA based on PRNP (Hsa)
- chia.S: implicated via orthology, IEA based on CHIA (Hsa)
- ccl5.L: marker via orthology, IEA based on CCL5 (Hsa) | implicated via orthology, IEA based on CCL5 (Hsa)
- htr4.L: implicated via orthology, IEA based on HTR4 (Hsa)
- ntf3.L: implicated via orthology, IEA based on NTF3 (Hsa)
- lrrc32.S: marker via orthology, IEA based on LRRC32 (Hsa)
- irak1.S: implicated via orthology, IEA based on IRAK1 (Hsa)
- bmpr2.L (bone morphogenetic protein receptor type II L homeolog): marker via orthology, IEA based on BMPR2 (Hsa)
- irak4.L (interleukin 1 receptor associated kinase 4 L homeolog): implicated via orthology, IEA based on IRAK4 (Hsa)
- crp.2.L: marker via orthology, IEA based on CRP (Hsa)
- ephx1.L: implicated via orthology, IEA based on EPHX1 (Hsa)
- edn1.L: implicated via orthology, IEA based on EDN1 (Hsa)
- vegfa.S: marker via orthology, IEA based on VEGFA (Hsa)
- cyp2d6.S: implicated via orthology, IEA based on CYP2D6 (Hsa)
- clec16a.S: marker via orthology, IEA based on CLEC16A (Hsa)
- sftpb.S: marker via orthology, IEA based on SFTPB (Hsa)
- socs1.S: implicated via orthology, IEA based on SOCS1 (Hsa)
- tlr7.L: implicated via orthology, IEA based on TLR7 (Hsa)
- tnf.L: implicated via orthology, IEA based on TNF (Hsa)
- alox5ap.L: implicated via orthology, IEA based on ALOX5AP (Hsa)
- adra1b.L: implicated via orthology, IEA based on ADRA1B (Hsa)
- cd40.S: marker via orthology, IEA based on CD40 (Hsa)
- bdkrb2.L: implicated via orthology, IEA based on BDKRB2 (Hsa)
- sod2.L: implicated via orthology, IEA based on SOD2 (Hsa)
- il10.L: marker via orthology, IEA based on IL10 (Hsa) | implicated via orthology, IEA based on IL10 (Hsa)
- cdh1.S: implicated via orthology, IEA based on CDH1 (Hsa)
- gsto2.L: implicated via orthology, IEA based on GSTO2 (Hsa)
- p2ry12.S: implicated via orthology, IEA based on P2RY12 (Hsa)
- lep.L: marker via orthology, IEA based on LEP (Hsa)
- fut2.S: implicated via orthology, IEA based on FUT2 (Hsa)
- chrm1.L: implicated via orthology, IEA based on CHRM1 (Hsa)
- dpp10.S: implicated via orthology, IEA based on DPP10 (Hsa)
- cat.3.L: marker via orthology, IEA based on CAT (Hsa) | implicated via orthology, IEA based on CAT (Hsa)
- c5ar1.S: marker via orthology, IEA based on C5AR1 (Hsa)
- cxcr3.S: marker via orthology, IEA based on CXCR3 (Hsa) | implicated via orthology, IEA based on CXCR3 (Hsa)
- sftpb.L (surfactant, pulmonary-associated protein B L homeolog): marker via orthology, IEA based on SFTPB (Hsa)
- il10.S: implicated via orthology, IEA based on IL10 (Hsa) | marker via orthology, IEA based on IL10 (Hsa)
- cdhr3.L: implicated via orthology, IEA based on CDHR3 (Hsa)
- hpgds.L: marker via orthology, IEA based on HPGDS (Hsa)
- il4r.S: implicated via orthology, IEA based on IL4R (Hsa)
- ptgs2.S: implicated via orthology, IEA based on PTGS2 (Hsa)
- muc5ac.L: marker via orthology, IEA based on MUC5AC (Hsa)
- p2ry12.L: implicated via orthology, IEA based on P2RY12 (Hsa)
- bmpr1b.L: marker via orthology, IEA based on BMPR1B (Hsa)
- col6a5.L: implicated via orthology, IEA based on COL6A5 (Hsa)
- npsr1.L: implicated via orthology, IEA based on NPSR1 (Hsa)
- ada.L (adenosine deaminase L homeolog): implicated via orthology, IEA based on ADA (Hsa)
- chrm2.L: implicated via orthology, IEA based on CHRM2 (Hsa)
- lrrc32.2.L: marker via orthology, IEA based on LRRC32 (Hsa)
- parp1.L: implicated via orthology, IEA based on PARP1 (Hsa)
- emsy.L: implicated via orthology, IEA based on EMSY (Hsa)
- clca1.3.L: implicated via orthology, IEA based on CLCA1 (Hsa)
- lep.S: marker via orthology, IEA based on LEP (Hsa)
- lta.S: implicated via orthology, IEA based on LTA (Hsa)
- fut2.L: implicated via orthology, IEA based on FUT2 (Hsa)
- adcy9.S: implicated via orthology, IEA based on ADCY9 (Hsa)
- frmd6.L: implicated via orthology, IEA based on FRMD6 (Hsa)
- il13ra2.L: marker via orthology, IEA based on IL13RA2 (Hsa)
- cttn.L: implicated via orthology, IEA based on CTTN (Hsa)
- cyp2r1.L: marker via orthology, IEA based on CYP2R1 (Hsa) | implicated via orthology, IEA based on CYP2R1 (Hsa)
- cat.3.S: implicated via orthology, IEA based on CAT (Hsa) | marker via orthology, IEA based on CAT (Hsa)
- epx.L: marker via orthology, IEA based on EPX (Hsa)
- tnf.S: implicated via orthology, IEA based on TNF (Hsa)
- kif3a.S: implicated via orthology, IEA based on KIF3A (Hsa) | marker via orthology, IEA based on KIF3A (Hsa)
- cxcl10.S: marker via orthology, IEA based on CXCL10 (Hsa)
- tab1.L: implicated via orthology, IEA based on TAB1 (Hsa)
- il18.L: marker via orthology, IEA based on IL18 (Hsa) | implicated via orthology, IEA based on IL18 (Hsa)
- il26.L: marker via orthology, IEA based on IL22 (Hsa)
- il18r1.L: implicated via orthology, IEA based on IL18R1 (Hsa)
- mylkl.L: implicated via orthology, IEA based on MYLK (Hsa)
- cdh1.L (cadherin 1, type 1 L homeolog): implicated via orthology, IEA based on CDH1 (Hsa)
- cat.L: marker via orthology, IEA based on CAT (Hsa) | implicated via orthology, IEA based on CAT (Hsa)
- egr1.S: implicated via orthology, IEA based on EGR1 (Hsa)
- htr2c.S: implicated via orthology, IEA based on HTR2C (Hsa)
- nps.L: implicated via orthology, IEA based on NPS (Hsa)
- nod1p.L: implicated via orthology, IEA based on NOD1 (Hsa)
- serpine1.S: implicated via orthology, IEA based on SERPINE1 (Hsa) | marker via orthology, IEA based on SERPINE1 (Hsa)
- tlr6.L: implicated via orthology, IEA based on TLR6 (Hsa)
- kdr.S: marker via orthology, IEA based on KDR (Hsa)
- muc2.L: implicated via orthology, IEA based on MUC2 (Hsa)
- mylk.S: implicated via orthology, IEA based on MYLK (Hsa)
- ptgs2.L: implicated via orthology, IEA based on PTGS2 (Hsa)
- abo.4.L: implicated via orthology, IEA based on ABO (Hsa)
- cftr.S: implicated via orthology, IEA based on CFTR (Hsa)
- adrb2.L: implicated via orthology, IEA based on ADRB2 (Hsa)
- hnmt.S: implicated via orthology, IEA based on HNMT (Hsa)
- ctss.S: implicated via orthology, IEA based on CTSS (Hsa) | marker via orthology, IEA based on CTSS (Hsa)
- cd28.S: marker via orthology, IEA based on CD28 (Hsa)
- ctla4.L: implicated via orthology, IEA based on CTLA4 (Hsa) | marker via orthology, IEA based on CTLA4 (Hsa)
- nos1.S: implicated via orthology, IEA based on NOS1 (Hsa)
- cd86.L: implicated via orthology, IEA based on CD86 (Hsa)
- adh5.L: marker via orthology, IEA based on ADH5 (Hsa) | implicated via orthology, IEA based on ADH5 (Hsa)
- mmp9.S: marker via orthology, IEA based on MMP9 (Hsa)
- thsd4.S: implicated via orthology, IEA based on THSD4 (Hsa)
- cysltr1.S: implicated via orthology, IEA based on CYSLTR1 (Hsa) | marker via orthology, IEA based on CYSLTR1 (Hsa)
- hdac2.S: marker via orthology, IEA based on HDAC2 (Hsa)
- sod2.S: implicated via orthology, IEA based on SOD2 (Hsa)
- proc.L: implicated via orthology, IEA based on PROC (Hsa)
- glcci1.L: marker via orthology, IEA based on GLCCI1 (Hsa) | implicated via orthology, IEA based on GLCCI1 (Hsa)
- ctla4.S: implicated via orthology, IEA based on CTLA4 (Hsa) | marker via orthology, IEA based on CTLA4 (Hsa)
- tnc.L (tenascin C L homeolog): implicated via orthology, IEA based on TNC (Hsa)
- chrm2.S: implicated via orthology, IEA based on CHRM2 (Hsa)
- ccr2.S: implicated via orthology, IEA based on CCR2 (Hsa)
- tbx21.L: implicated via orthology, IEA based on TBX21 (Hsa)
- dennd1b.S: implicated via orthology, IEA based on DENND1B (Hsa)
- nos1.L: implicated via orthology, IEA based on NOS1 (Hsa)
- hmgcr.L: implicated via orthology, IEA based on HMGCR (Hsa)
- glcci1.S: marker via orthology, IEA based on GLCCI1 (Hsa) | implicated via orthology, IEA based on GLCCI1 (Hsa)
- pcdh1.S: marker via orthology, IEA based on PCDH1 (Hsa) | implicated via orthology, IEA based on PCDH1 (Hsa)
- ada.2.S: implicated via orthology, IEA based on ADA (Hsa)
- tac1.S: marker via orthology, IEA based on TAC1 (Hsa)
- ccl5.S: implicated via orthology, IEA based on CCL5 (Hsa) | marker via orthology, IEA based on CCL5 (Hsa)
- crhr1.2.S: implicated via orthology, IEA based on CRHR1 (Hsa)
- il13ra1.S: implicated via orthology, IEA based on IL13RA1 (Hsa)
- slc6a4l.S: implicated via orthology, IEA based on SLC6A4 (Hsa)
- serpine1.L: implicated via orthology, IEA based on SERPINE1 (Hsa) | marker via orthology, IEA based on SERPINE1 (Hsa)
- bdnf.S: implicated via orthology, IEA based on BDNF (Hsa)
- c3.L: marker via orthology, IEA based on C3 (Hsa)
- socs1.L: implicated via orthology, IEA based on SOCS1 (Hsa)
- c5.L: implicated via orthology, IEA based on C5 (Hsa) | marker via orthology, IEA based on C5 (Hsa)
- serpine2.L (serpin peptidase inhibitor, clade E (nexin, plasminogen activator inhibitor type 1), member 2 L homeolog): implicated via orthology, IEA based on SERPINE2 (Hsa)
- ntf3.S: implicated via orthology, IEA based on NTF3 (Hsa)
- ca10.L: implicated via orthology, IEA based on CA10 (Hsa)
- tbx21.S: implicated via orthology, IEA based on TBX21 (Hsa)
- pcdh1.L: marker via orthology, IEA based on PCDH1 (Hsa) | implicated via orthology, IEA based on PCDH1 (Hsa)
- slc6a4l.L: implicated via orthology, IEA based on SLC6A4 (Hsa)
- hrh1.L: marker via orthology, IEA based on HRH1 (Hsa)
- il5ra.L: marker via orthology, IEA based on IL5RA (Hsa)
- mthfr.L: implicated via orthology, IEA based on MTHFR (Hsa)
- tlr8.L: implicated via orthology, IEA based on TLR8 (Hsa)
- nos3.L: implicated via orthology, IEA based on NOS3 (Hsa)
- chrm3.L: marker via orthology, IEA based on CHRM3 (Hsa)
- pde4d.S: implicated via orthology, IEA based on PDE4D (Hsa)
- timd4.L: implicated via orthology, IEA based on TIMD4 (Hsa)
- cysltr1.L (cysteinyl leukotriene receptor 1 L homeolog): implicated via orthology, IEA based on CYSLTR1 (Hsa) | marker via orthology, IEA based on CYSLTR1 (Hsa)
- abo.2.L: implicated via orthology, IEA based on ABO (Hsa)
- irak1.L (interleukin 1 receptor associated kinase 1 L homeolog): implicated via orthology, IEA based on IRAK1 (Hsa)
- sftpc.S: implicated via orthology, IEA based on SFTPC (Hsa) | marker via orthology, IEA based on SFTPC (Hsa)
- adam13.S: implicated via orthology, IEA based on ADAM33 (Hsa) | marker via orthology, IEA based on ADAM33 (Hsa)
- adora2a.S: implicated via orthology, IEA based on ADORA2A (Hsa)
- cyp2r1.S: marker via orthology, IEA based on CYP2R1 (Hsa) | implicated via orthology, IEA based on CYP2R1 (Hsa)
- cmtr1.S (cap methyltransferase 1 S homeolog): marker via orthology, IEA based on CMTR1 (Hsa)
- cyp24a1.S: marker via orthology, IEA based on CYP24A1 (Hsa)
- bdnf.L: implicated via orthology, IEA based on BDNF (Hsa)
- ednrb.L: implicated via orthology, IEA based on EDNRB (Hsa)
- chit1.S: implicated via orthology, IEA based on CHIT1 (Hsa)
- hmgcr.S: implicated via orthology, IEA based on HMGCR (Hsa)
- uts2.L: marker via orthology, IEA based on UTS2 (Hsa)
- kif3a.L: implicated via orthology, IEA based on KIF3A (Hsa) | marker via orthology, IEA based on KIF3A (Hsa)
- il6.S: marker via orthology, IEA based on IL6 (Hsa)
- pde4d.L: implicated via orthology, IEA based on PDE4D (Hsa)
- ehf.L: implicated via orthology, IEA based on EHF (Hsa)
- cyba.S: implicated via orthology, IEA based on CYBA (Hsa)
- gata3.S: marker via orthology, IEA based on GATA3 (Hsa)
- nfe2l2.L: marker via orthology, IEA based on NFE2L2 (Hsa)
- irf1.S: implicated via orthology, IEA based on IRF1 (Hsa)
- lta4h.L: marker via orthology, IEA based on LTA4H (Hsa)
- edn1.S: implicated via orthology, IEA based on EDN1 (Hsa)
- cftr.L: implicated via orthology, IEA based on CFTR (Hsa)
- egfr.L: marker via orthology, IEA based on EGFR (Hsa)
- il13ra1.L: implicated via orthology, IEA based on IL13RA1 (Hsa)
- ifng.S: marker via orthology, IEA based on IFNG (Hsa)
- mpo.L: marker via orthology, IEA based on MPO (Hsa) | implicated via orthology, IEA based on MPO (Hsa)
- tac1.L: marker via orthology, IEA based on TAC1 (Hsa)
- vegfa.L: marker via orthology, IEA based on VEGFA (Hsa)
- gstm1.S: implicated via orthology, IEA based on GSTM1 (Hsa)
- tlr2.L: implicated via orthology, IEA based on TLR2 (Hsa)
- pid1.L: implicated via orthology, IEA based on PID1 (Hsa)
- f2.S (coagulation factor II, thrombin S homeolog): marker via orthology, IEA based on F2 (Hsa)
- zpbp2.L: implicated via orthology, IEA based on ZPBP2 (Hsa)
- ltb4r.S: implicated via orthology, IEA based on LTB4R (Hsa)
- cyp27b1.S: implicated via orthology, IEA based on CYP27B1 (Hsa) | marker via orthology, IEA based on CYP27B1 (Hsa)
- pla2g7.L: implicated via orthology, IEA based on PLA2G7 (Hsa)
- nfe2l2.S: marker via orthology, IEA based on NFE2L2 (Hsa)
- vdr.L: implicated via orthology, IEA based on VDR (Hsa)
- nqo1.L (NAD(P)H dehydrogenase, quinone 1 L homeolog): implicated via orthology, IEA based on NQO1 (Hsa)
- kdr.L: marker via orthology, IEA based on KDR (Hsa)
- htr2c.L: implicated via orthology, IEA based on HTR2C (Hsa)
- htr4.S (5-hydroxytryptamine (serotonin) receptor 4, G protein-coupled S homeolog): implicated via orthology, IEA based on HTR4 (Hsa)
- il1b.S: implicated via orthology, IEA based on IL1B (Hsa)
- tlr3.L: implicated via orthology, IEA based on TLR3 (Hsa)
- clec16a.L: marker via orthology, IEA based on CLEC16A (Hsa)
- crp.2.S: marker via orthology, IEA based on CRP (Hsa)
- il6.L: marker via orthology, IEA based on IL6 (Hsa)
- thsd4.L: implicated via orthology, IEA based on THSD4 (Hsa)
- slc6a4.S: implicated via orthology, IEA based on SLC6A4 (Hsa)
- mthfr.S: implicated via orthology, IEA based on MTHFR (Hsa)
- serpine2.S: implicated via orthology, IEA based on SERPINE2 (Hsa)
- ltb4r.L: implicated via orthology, IEA based on LTB4R (Hsa)
- tgfb1.L: implicated via orthology, IEA based on TGFB1 (Hsa)
- il4r.L: implicated via orthology, IEA based on IL4R (Hsa)
- il16.S: marker via orthology, IEA based on IL16 (Hsa) | implicated via orthology, IEA based on IL16 (Hsa)
- tacr1.S: marker via orthology, IEA based on TACR1 (Hsa)
- mif.L: implicated via orthology, IEA based on MIF (Hsa)
- csf3.L: implicated via orthology, IEA based on CSF3 (Hsa)
- hnmt.L: implicated via orthology, IEA based on HNMT (Hsa)
- mylk.L: implicated via orthology, IEA based on MYLK (Hsa)
- clca1.2.L: implicated via orthology, IEA based on CLCA1 (Hsa)
- tbxa2r.L: implicated via orthology, IEA based on TBXA2R (Hsa)
- tab1.S: implicated via orthology, IEA based on TAB1 (Hsa)
- ngf.L: marker via orthology, IEA based on NGF (Hsa) | implicated via orthology, IEA based on NGF (Hsa)
- ephx1.S: implicated via orthology, IEA based on EPHX1 (Hsa)
- mmp9.2.S: marker via orthology, IEA based on MMP9 (Hsa)
- sftpc.L: marker via orthology, IEA based on SFTPC (Hsa) | implicated via orthology, IEA based on SFTPC (Hsa)
- alox5.L: implicated via orthology, IEA based on ALOX5 (Hsa)
- mpo.S: implicated via orthology, IEA based on MPO (Hsa) | marker via orthology, IEA based on MPO (Hsa)
- ifng.L (interferon gamma L homeolog): marker via orthology, IEA based on IFNG (Hsa)
- arg2.S: implicated via orthology, IEA based on ARG2 (Hsa)
- tacr1.L: marker via orthology, IEA based on TACR1 (Hsa)
- adora1.L: implicated via orthology, IEA based on ADORA1 (Hsa)
- pid1.S: implicated via orthology, IEA based on PID1 (Hsa)
- lrrc32.L: marker via orthology, IEA based on LRRC32 (Hsa)
- arg2.L: implicated via orthology, IEA based on ARG2 (Hsa)
- ctss.L: marker via orthology, IEA based on CTSS (Hsa) | implicated via orthology, IEA based on CTSS (Hsa)
- cmtr1.L: marker via orthology, IEA based on CMTR1 (Hsa)
- c3.S: marker via orthology, IEA based on C3 (Hsa)
- abo.3.L: implicated via orthology, IEA based on ABO (Hsa)
- gstt1.L: implicated via orthology, IEA based on GSTT1 (Hsa)
- tlr9.L: implicated via orthology, IEA based on TLR9 (Hsa) | marker via orthology, IEA based on TLR9 (Hsa)
- nr3c1.L: implicated via orthology, IEA based on NR3C1 (Hsa) | marker via orthology, IEA based on NR3C1 (Hsa)
- tnc.S: implicated via orthology, IEA based on TNC (Hsa)
- hrh1.S: marker via orthology, IEA based on HRH1 (Hsa)
- chrna2.S: implicated via orthology, IEA based on CHRNA2 (Hsa)
- proc.S: implicated via orthology, IEA based on PROC (Hsa)
- ednrb.S: implicated via orthology, IEA based on EDNRB (Hsa)
- hmox1.L (heme oxygenase 1 L homeolog): marker via orthology, IEA based on HMOX1 (Hsa)
- ehf.S: implicated via orthology, IEA based on EHF (Hsa)
- cxcr3.L: marker via orthology, IEA based on CXCR3 (Hsa) | implicated via orthology, IEA based on CXCR3 (Hsa)
- il5ra.S: marker via orthology, IEA based on IL5RA (Hsa)
- cxcl10.L: marker via orthology, IEA based on CXCL10 (Hsa)
- tgfb1.S: implicated via orthology, IEA based on TGFB1 (Hsa)
- bmpr1b.S: marker via orthology, IEA based on BMPR1B (Hsa)
- clca1.L: implicated via orthology, IEA based on CLCA1 (Hsa)
- irf1.L: implicated via orthology, IEA based on IRF1 (Hsa)
- cyp2k4.4.L: marker via orthology, IEA based on CYP2E1 (Hsa)
- f2rl1.S: implicated via orthology, IEA based on F2RL1 (Hsa)
- cyp27b1.L: implicated via orthology, IEA based on CYP27B1 (Hsa) | marker via orthology, IEA based on CYP27B1 (Hsa)
- emsy.S: implicated via orthology, IEA based on EMSY (Hsa)
- cd28.L (CD28 molecule L homeolog): marker via orthology, IEA based on CD28 (Hsa)
- c5ar1.L: marker via orthology, IEA based on C5AR1 (Hsa)
- il18.S: implicated via orthology, IEA based on IL18 (Hsa) | marker via orthology, IEA based on IL18 (Hsa)
- nr3c1.S: implicated via orthology, IEA based on NR3C1 (Hsa) | marker via orthology, IEA based on NR3C1 (Hsa)
- ambp.L: marker via orthology, IEA based on AMBP (Hsa)
- bmpr2.S: marker via orthology, IEA based on BMPR2 (Hsa)
- cyba.L: implicated via orthology, IEA based on CYBA (Hsa)
- adrb2.S: implicated via orthology, IEA based on ADRB2 (Hsa)
- lgals3.L: implicated via orthology, IEA based on LGALS3 (Hsa)
- ltc4s.2.L: implicated via orthology, IEA based on LTC4S (Hsa)
- slc6a4.L: implicated via orthology, IEA based on SLC6A4 (Hsa)
- acsl3.L: implicated via orthology, IEA based on ACSL3 (Hsa)
- chrm1.S (cholinergic receptor, muscarinic 1 S homeolog): implicated via orthology, IEA based on CHRM1 (Hsa)
- lgals3.S: implicated via orthology, IEA based on LGALS3 (Hsa)
- fyn.L: implicated via orthology, IEA based on FYN (Hsa)
- cd40.L: marker via orthology, IEA based on CD40 (Hsa)
- hivep2.L: implicated via orthology, IEA based on HIVEP2 (Hsa)
- cat.2.L: implicated via orthology, IEA based on CAT (Hsa) | marker via orthology, IEA based on CAT (Hsa)
- tlr2.S: implicated via orthology, IEA based on TLR2 (Hsa)

Further genes annotated to more specific terms (43):
- cacng6.L (calcium channel, voltage-dependent, gamma subunit 6 L homeolog)
- cacng6.S (calcium channel, voltage-dependent, gamma subunit 6 S homeolog)
- cxcl8a.L (C-X-C motif chemokine ligand 8a gene 1 L homeolog)
- cxcl8a.S (C-X-C motif chemokine ligand 8a gene 1 S homeolog)
- fancc.L (FA complementation group C L homeolog)
- hlx.L (H2.0 like homeobox L homeolog)
- hlx.S (H2.0 like homeobox S homeolog)
- ifngr2.L (interferon gamma receptor 2 (interferon gamma transducer 1), gene 1 L homeolog)
- ifngr2.S (interferon gamma receptor 2 (interferon gamma transducer 1), gene 1 S homeolog)
- ikzf3.L (IKAROS family zinc finger 3 L homeolog)
- ikzf3.S (IKAROS family zinc finger 3 S homeolog)
- nfkbia.L (NFKB inhibitor alpha L homeolog)
- nfkbia.S (NFKB inhibitor alpha S homeolog)
- pgap3.L (post-GPI attachment to proteins 3 L homeolog)
- pkdcc.2.L (protein kinase domain containing, cytoplasmic L homeolog)
- pkdcc.2.S (protein kinase domain containing, cytoplasmic S homeolog)
- pkdcc.L (protein kinase domain containing, cytoplasmic, gene 1 L homeolog)
- pkdcc.S (protein kinase domain containing, cytoplasmic, gene 1 S homeolog)
- ppia.L (peptidylprolyl isomerase A (cyclophilin A) L homeolog)
- ppia.S (peptidylprolyl isomerase A (cyclophilin A) S homeolog)
- ptger2.L (prostaglandin E receptor 2 L homeolog)
- ptger2.S (prostaglandin E receptor 2 S homeolog)
- ptger3.L (prostaglandin E receptor 3 L homeolog)
- ptger3.S (prostaglandin E receptor 3 S homeolog)
- ptger4.L (prostaglandin E receptor 4 L homeolog)
- ptger4.S (prostaglandin E receptor 4 S homeolog)
- ptgfr.L (prostaglandin F receptor (FP) L homeolog)
- ptgfr.S (prostaglandin F receptor (FP) S homeolog)
- ptgir.L (prostaglandin I2 receptor L homeolog)
- ptgir.S (prostaglandin I2 receptor S homeolog)
- rcbtb1.L (regulator of chromosome condensation (RCC1) and BTB (POZ) domain containing protein 1 L homeolog)
- rcbtb1.S (regulator of chromosome condensation (RCC1) and BTB (POZ) domain containing protein 1 S homeolog)
- rora.L (RAR related orphan receptor A L homeolog)
- rora.S (RAR related orphan receptor A S homeolog)
- sema3d.L (semaphorin 3D L homeolog)
- sema3d.S (semaphorin 3D S homeolog)
- stip1.L (stress induced phosphoprotein 1 L homeolog)
- stip1.S (stress induced phosphoprotein 1 S homeolog)
- tap2.L (transporter 2, ATP-binding cassette, sub-family B (MDR/TAP) L homeolog)
- trpa1.L (transient receptor potential cation channel, subfamily A, member 1 L homeolog)
- trpa1.S (transient receptor potential cation channel, subfamily A, member 1 S homeolog)
- wdr36.L (WD repeat domain 36 L homeolog)
- wdr36.S (WD repeat domain 36 S homeolog)

Disease: asthma
A bronchial disease that is characterized by chronic inflammation and narrowing of the airways, which is caused by a combination of environmental and genetic factors. The disease has symptom recurring periods of wheezing (a whistling sound while breathing), has symptom chest tightness, has symptom shortness of breath, has symptom mucus production and has symptom coughing.
Identifier: DOID:2841
Synonyms: AS1; asthmas; bronchial asthma
Parent terms: is a respiratory allergy; is a bronchial disease; is a obstructive lung disease
Child terms with annotated genes: chronic asthma (89); acute asthma (8)
